Gene list: Abnormal Phrenic Nerve Morphology MP:0001078
Species: Mus musculus
Database: Enrichr library MGI Mammalian Phenotype Level 4 2024
Set type: genes associated with a phenotype
Resource: http://www.informatics.jax.org/

Genes (19):
- Tbce (tubulin-specific chaperone E)
- Chat (choline O-acetyltransferase)
- Erbb2 (erb-b2 receptor tyrosine kinase 2)
- Ecel1 (endothelin converting enzyme-like 1)
- Slc5a3 (solute carrier family 5 (inositol transporters), member 3)
- Chrng (cholinergic receptor, nicotinic, gamma polypeptide)
- Rhot1 (ras homolog family member T1)
- Ednrb (endothelin receptor type B)
- Scarb2 (scavenger receptor class B, member 2)
- Stmn2 (stathmin-like 2)
- Vegfa (vascular endothelial growth factor A)
- Lrp4 (low density lipoprotein receptor-related protein 4)
- Cacna1s (calcium channel, voltage-dependent, L type, alpha 1S subunit)
- Bax (BCL2-associated X protein)
- Nrg1 (neuregulin 1)
- Mycbp2 (MYC binding protein 2, E3 ubiquitin protein ligase)
- Pou3f1 (POU domain, class 3, transcription factor 1)
- Clip3 (CAP-GLY domain containing linker protein 3)
- Unc5c (unc-5 netrin receptor C)
